GO term: positive regulation of centrosome duplication
Species: Drosophila melanogaster
Database: Gene Ontology annotations
Description: Any process that increases the frequency, rate or extent of centrosome duplication. Centrosome duplication is the replication of a centrosome, a structure comprised of a pair of centrioles and peri-centriolar material from which a microtubule spindle apparatus is organized.
Identifier: GO:0010825
Parent terms: is a regulation of centrosome duplication; is a positive regulation of cell cycle process
Regulates: positively regulates centrosome duplication
Aspect: biological process
Evidence codes: IMP mutant phenotype

Genes annotated directly (1):
- Alms1a (Alstrom syndrome 1a): involved in, IMP (part of male germ-line stem cell asymmetric division) PMID:32965218
